Transcription factor: PMEPA1 (prostate transmembrane protein, androgen induced 1) (part 3 of 5)
Species: Homo sapiens
Database: TFLink, small- and large-scale evidence

Targets, continued:
ANKRD36C, TNK2, PLEKHF2, NEXN, GRM6, HIPK1, VTI1A, SMAD2, GSKIP, PLEKHA7, UBQLN2, IKBKG, INSL3, NUAK2, PYGB, TMF1, CATSPERG, ANPEP, CELF6, RPS6KC1, LMAN2L, SOCS6, CTSZ, INSM1, ZNF530,
AMDHD1, H2BC17, PTGS1, GLYR1, LEPR, CATSPERD, ADSS1, KLHL29, CXXC4, FRMD4B, SENP3-EIF4A1, ZNF483, ZNF410, OR13G1, DRC5, CYP46A1, LRRC74A, LRBA, SLC25A32, MAPK1IP1L, PRRG3, GEMIN5, RBM15B, SNAP91, SPDEF,
ALDH7A1, USP36, ATF7-NPFF, LAP3, KIF26B, COL1A1, MIMS2, PDZD9, PRAC1, ZNF416, CEP95, CCDC183, CCDC60, SCYGR5, SLC41A3, BLVRA, ADGRA2, PMPCB, FOXG1, TBC1D29P, MYOG, SCD, SPAG9, NUDCD2, THSD8,
SETDB1, NIT2, CEP76, CSTF2, NPRL3, LITAFD, VIPAS39, STXBP2, KDF1, KATNAL2, NDUFS1, TRIM65, F3, CDCA7L, TBX4, GPATCH11, ALDH1A3, DZIP3, SMIM24, HS1BP3, ZCCHC24, FBXL6, SLC75A1, WRAP53, ANKK1,
CRTC2, CHSY3, CTNNA1, FAAH, SPEF2, SURF4, BRINP1, MUSTN1, TMEM38A, PSG11, SLC35G2, SLC9A2, TMEM258, ABCC5, SEC14L6, PHYHIPL, ZNF560, RAPGEF3, WDR47, MED1, ARID4B, NEU2, PLEKHH3, BPHL, OGDHL,
RIN2, CHN2, BAG5, CLEC4A, MARCKS, TLR9, PSMA6, CDYL2, ACTN2, MEFV, TDRD10, HPN, KCNQ1, HOXC11, COX16, ZMYND11, REC114, HTRA4, KCNG3, TYW1, PIK3R1, PIBF1, FABP1, AKAP11, PLA2G2F,
APOBEC1, TTC31, IL4R, PPM1E, TBCCD1, ARHGAP17, IQCC, RBKS, MPZL1, KDM8, METTL16, DELE1, BLZF1, KRCC1, MTF2, PGLS, SEMA6D, SLC25A35, ZNF18, MTNR1B, MRPL58, MKRN3, NOC2L, CPA4, ADAM33,
FNDC3A, TOMM34, LYRM1, MED24, TF, UBP1, HJURP, GGN, STUM, TMEM102, MPPE1, KRT79, GPKOW, OTOP3, HOXA2, PIK3C2A, PRKRA, PRSS46P, ZNF772, FDX2, AGMAT, FLII, EML3, BRMS1, KIF22,
PODXL, VPS54, CRTAP, COX20, NT5DC4, C11orf71, PHLPP2, GIT2, GTF2I, PHYHD1, PPP2R2D, NAP1L6P, ATP8B1, TUBD1, GIMAP7, CA7, SHANK2, FBXO32, FAM151A, GPHN, FUS, CFAP54, C1QB, NTHL1, NSUN2,
ZNF212, KCNB2, STAT2, LCN9, DENND6B, QRICH1, UBE2D1, PDYN, FBLIM1, GMFG, STMN4, COX5A, APBA3, TMCC2, EZH2, USP39, KLHL11, FAM219B, C17orf113, PAK2, MTRFR, CGGBP1, HIKESHI, SLK, CACFD1,
TRGV5, SRGAP1, CERS5, TMEM41A, GTSF1L, MROH5, CHUK, SC5D, ZNF689, ZNF426, YRDC, C5orf22, CYP17A1, EXOC3, TMSB15A, ARHGEF40, MTERF1, SCAI, FLRT3, RPAP1, PHF24, DNASE1, FBXO21, FGFR4, ADHFE1,
SOS2, IGFBP4, NUP210L, ZNF585B, ZC3H6, MAP1LC3B, PAWR, UBE3C, KCNK13, TRAV8-2, YTHDF3, CDCA2, PPIL6, MOB1A, CHKB-CPT1B, FBXW5, NLRP14, CHST11, AIFM2, CALHM5, OSM, TFCP2L1, PATL1, LRRC42, GSDMA,
TMPRSS4, ENAH, PTDSS1, MAPK13, RBPMS, BPIFB2, FAM221A, PDLIM2, C9, DNAH6, PARL, SCYGR8, PIRT, LNX2, SACK1G, IGLV2-8, NCAPH2, MTX2, ARL15, UBAC1, STX2, TMEM14B, TZMP1, SAC3D1, TIA1,
GRHPR, DAB1, TMEM143, SBK3, CDCP1, MYLIP, GPIHBP1, VEZT, PRMT2IP, ELMOD2, CCKAR, GREB1, ANAPC7, TTC38, ZNF280C, PHC2, RASSF1, MRGPRD, ASB6, LDB3, MAP2K6, IL13RA1, DGKG, SLC35D4, HIGD2B,
TBC1D10C, ZNF436, ARFIP1, ZNF555, ANKS1B, REV1, SDR42E2, SLC12A8, PODN, SOX14, ZNF600, SAP18, BNIP5, SPATA31F3, SPOCK1, LMO1, SSH2, TREX1, PNPO, PIAS4, ENKUR, ERAL1, NDUFS5, GNG5, DUSP19,
CARMIL3, CCR3, LMNA, MTMR6, TBPL1, PROP1, MYO1G, INSRR, IGLL5, ATP5MC2, IL6, HABP2, SNRNP40, MALT1, DDX60, HSD3B7, NUP62, NTMT1, TTC21B, ACSBG1, USH1C, C2CD4C, SDS, DDN, YBX1,
PPP1R12C, ECHDC1, GTF2A1, TSPAN7, TMEM47, CMC4, IPO4, HSPB9, HEG1, HS6ST1, TMEM150B, GORASP1, EPHA8, S100A2, NUP214, CCNY, HIBADH, TRAF4, PPP1R1A, H3-3A, PLCB3, CENPL, GRK4, POFUT2, TAS2R38,
GJC2, MCM4, RAB3GAP2, GBF1, UBE2N, TPMT, PARP3, GRM3, TMEM223, SLC22A1, PCDHGC5, RHOG, RFPL3, TRAV8-7, ITPRID2, RPS10, MED27, HDHD5, TTLL1, ANKRD22, HPCAL1, COX4I2, PCBD1, ANXA4, ATP7B,
MTUS1, EDN1, IVD, NOP2, RIC8A, MTPAP, GATAD2A, CFAP97, EID2, CSMD2, GJC1, SPATA6, GPATCH2L, KDM6A, NLGN2, SLC2A4, CCDC12, NEMP2, DMTF1, FXYD3, MEX3B, ZNF214, TNNT3, ZNF708, PGLYRP4,
MMS19, SLCO5A1, RABAC1, PRM2, CPSF4, TGFB1, SNX9, GNPAT, KIF2C, MSMB, UQCR10, WDR54, CENPS, LOXL4, GALNT2, TEX35, PIGH, STX8, USB1, TJP2, NHP2, LPIN1, RBM26, FRS2, CEP126,
TRPV4, ODAD3, TTC39B, PRR23A, ACAD8, TRAV39, TM4SF4, WNT7A, PCDHGB5, TEX55, SAMD5, ZNF32, POLD4, C9orf152, ATL2, PSENEN, TRMT10C, CNIH2, AP3B2, ZKSCAN2, RPP40, HM13, ASXL1, MRPS21, TEKTL1,
IBA57, PTDSS2, UBXN1, XPC, ATP1A4, DPYSL4, KMT2D, CCDC18, EN2, ZNF630, ZNF404, CD68, ZNF256, HINT2, SHKBP1, CLDN19, GPN3, SPTLC2, ATP5MF-PTCD1, UBL3, RUSC2, HAPSTR1, ZNF782, ACTR3B, AIF1L,
FBXL20, GNA11, RPL9, DMPK, ARHGEF6, FCHSD2, PSMA5, TRIM9, NRBF2, PLCXD3, RDH8, TPH2, H2AC4, ALOX12, SYS1, NDFIP2, ARL8A, GLCE, PRR18, CCR7, LMF2, CASP6, SAAL1, IGSF8, TRPC4AP,
GNG14, PHB2, OBP2B, INSL6, SRSF11, UBTF, ADAMTS8, PSMA7, METTL17, SLC66A2, PCDHGA7, YAE1, POLR1F, RPP14, RPA2, AHSA2P, AIFM1, CDK12, CA5B, SOX3, NRSN2, WDR70, TCF23, VPS41, RBBP7,
KIAA0930, ANKFY1, SH3RF3, ZDHHC7, LCP1, FKBP1B, UNG, ERC1, ZNF649, MRPL46, CFAP73, IL9, MPZL2, C5AR1, CCNQ, ZBTB3, SAMD4B, DKFZp434P228, IGLV6-57, KMT2E, UHRF1, UBE2E2, RIPOR3, TRIM46, MND1,
EXD1, ANO1, DIO2, ZNF841, CARNS1, EPS15, FAM3D, NUP88, IWS1, ETF1, RIBC1, GPT, ULK1, TRIM35, UBE2D2, PEA15, SLC25A51, CEP57, REXO2, AQP1, RPS6KA6, SPEG, CEP295NL, RPL17-C18orf32, KLHL8,
ELMO3, MYCN, GPR162, NSDHL, CTNND2, ACSL6, RPL3, HERC4, SH2D3A, NR4A1, EID1, TEX38, RPS27, RETSAT, RAMAC, ZNF606, RILPL1, SNX7, TXNDC15, NDUFAB1, MT1H, GOLGA5, TMEM37, ZNF789, GPR108,
LCMT2, ACTL9, GON4L, NCKAP1L, TSSK1B, OR1I1, ZIC1, NDUFV2, MDGA2, FKBP4, TRIP12, PRPF38A, RACGAP1, COX4I1, TUBGCP2, DUSP6, ADCYAP1R1, SSX2IP, SIM2, LRRC45, RPN1, ANKRD11, SLC14A1, CT45A1, ARHGAP5,
GAL3ST4, SCNN1G, SIX6, SLC22A5, PLXNB1, AFAP1L1, FAM3A, C5orf15, RCN1, ZNF248, MAGED2, MIA, RASL11B, SLPI, A1BG, ADCY6, NALCN, TTC9B, IGHMBP2, TCF21, DSCC1, ACVRL1, SLC33A2, ICOS, LRRFIP1,
AKAP8L, PTGS2, ACY3, PHACTR4, KLHL2, MVB12B, TRAV7, ADCK2, CNTN2, TFF3, STX4, PELO, FAM47E, ZNF768, EGR1, ZNF267, XRCC6, GLB1L2, MNS1, G3BP2, PDGFRL, UCP2, DOK7, PRIMPOL, PLPPR2,
GDF10, AKT1S1, MAVS, CABYR, HMX3, ZNF517, RAB6A, PLGRKT, LYRM4, TAF13, DNAJB2, CHKB, PTGIR, DOCK2, LYNX1, CDK3, AURKAIP1, LYRM7, MYL3, FASN, SAV1, CADPS2, CAPN14, BTBD6, PPFIA2,
THUMPD1, DDX23, TBX20, ERMAP, EPS15L1, AP1G2, MAPK8IP1, DNAJB5, FBXO10, TNK1, SSRP1, INTS2, CBL, ZNF709, SLC6A19, FGF16, RETN, FBRSL1, GPR62, SCLY, SORBS1, MB, CFAP141, TM4SF19, PRCC,
LAT, HJV, NR2F1, ZC2HC1A, TBCB, COL9A2, DRC4, PRELID3A, ZNF500, JAG2, MATK, VSTM2B, MRPL18, HDAC1, DMAP1, STX12, TRIM41, FAM135A, PPP1R13B, WWC2, ANKRD60, KDM2B, ARRDC5, CCT2, MAFG,
ALX3, PACS1, MCM3, FAR2, NELFB, GMDS, NHLRC2, NCAPG, CPNE9, LACRT, RAB10, OTUD4, SHLD3, GUCY2D, TSPAN5, SLC25A37, PRDM4, SLC35C1, HIVEP1, ADGRB3, ANKRD36B, NR1I3, ASB1, ACTR10, VSX1,
PRKACG, INAFM2, HEATR1, DHRS1, TRAC, GAS1, IRX2, PTPN12, STOML2, NFRKB, SH2D6, C1orf21, ADGRG3, CMAS, LVRN, THBS2, CDC42BPB, FAM222A, RPS5, SLC46A2, RCAN1, AGR3, NTRK3, CCDC15, DHFR,
NME9, ELP3, GSTP1, BUD13, CRYZ, SEPTIN6, NUFIP1, BBS9, ZNF813, ELF1, AP2M1, NANS, TH, GNA13, ZNF672, DGCR6L, NPM1, PIERCE2, LSM6, PCDHA7, IL24, NTNG2, PABPC1, BTBD3, THEM6,
NUDT3, NIPSNAP1, METTL13, CRCT1, FAM151B, PRKCE, NECAP2, CSTL1, TMEM116, PPP1R1B, ADNP2, FEN1, POLR2K, FBXO2, BBS2, MYO15A, SETBP1, SBSN, CLTA, RNF181, CAP1, KCNIP4, CLEC4D, NKD1, ZNF133,
NEK11, TMEM254, BICC1, LTB4R2, HS3ST5, PPP5D1P, AMDHD2, SURF2, POLR3H, CD46, PPP2R2A, MCU, FASTKD2, FHIP2A, AUH, HPS1, PRPF4, ADAM15, DDX19A, PTPN3, SH3TC2, DUS2, ARSK, CORIN, GMPR2,
CRY2, MARCKSL1, CLDN15, DENND4A, NDUFB7, KLHL5, ECI2, STARD9, UST, TREML4, NAF1, DNAH3, CARD19, TRAF7, DUSP22, TXN, ATP13A1, FOXJ1, ANKS4B, NIPSNAP3B, LRP2, TNIK, PAPSS1, TBCEL, DHX57,
GPX1, C14orf93, CFAP57, GLUD2, SPNS2, TRMT13, GAS2, EEFSEC, MBOAT2, GCH1, NOC3L, CALCOCO1, DNAJC5B, POU6F1, KATNBL1, WWC1, KRTAP10-9, RPS24, WAS, MRPS27, BFSP1, ERI3, NFYA, RPS6KA2, DYNLL1,
FOXI3, ZNF35, ZNF75A, ADGRG1, ECSCR, RPL23, WDR48, IDH3G, TMEM88, GATB, COP1, SLX9, ZNF205, DHRS3, PDE7B, PTER, CADM3, STK26, CCIN, PPP1R14B, FOXN4, RNASE1, SPDL1, ALKAL1, ZNFX1,
POLE, BMP7, HDIP1, PRAG1, KPTN, DLL4, ARHGAP35, POLDIP2, PRPH2, ERN2, ATP4A, TMEM65, SMIM33, NAXD, SNX5, STK25, RPAP2, RPL34, FMO5, PLAAT4, SELENOH, PIN4, GPBP1, RLN3, ACR,
FZD7, LDHA, CARD9, COL6A2, ARAP1, MACIR, ISG20, NIF3L1, BTAF1, CMTM5, TFAP2A, SMCP, CRISPLD1, GAL3ST1, ARL1, PDSS2, B3GNT3, VPS33A, KLK15, ATP5F1A, MIIP, KDM7A, DMRTB1, FBXO31, AKR1B1,
POLE4, APOC1, E2F2, KLC3, COX6B1, MLPH, CEP290, CCDC40, SP140L, SNX8, CACNG2, RPS6KB1, RPS15A, ABHD6, C12orf43, BFSP2, OAZ2, PIK3CD, NABP1, MAPRE1, LETM1, PLXND1, CD14, GUCY1B1, YPEL4,
SKP1, HDGFL2, DIS3L, ZC3H13, SFRP2, PDIK1L, PLA2G15, IMPDH1, RBM33, NRP1, STX16-NPEPL1, PPP4R3A, NRL, IGF2BP1, TRAV41, HSPB1, PML, C20orf203, SRC, ULBP1, JPH1, YWHAB, PDZD4, SHC4, NRG3,
DNAH8, SGCZ, COMMD3, ASPG, EIF2D, DRAP1, RO60, PPP1R14D, UTP11, EIPR1, RRP15, DGAT1, KIFC3, SSBP3, BROX, ZNF195, C6orf118, SERINC3, COL13A1, FHIT, RALA, ZNF616, CXCL14, LMBR1, NUDT4B,
FLI1, ZNF337, LMNB2, HCRT, SYN2, RPF2, DIP2A, SMARCC1, NKX2-8, NCOA1, FBN3, RRM2B, NEK6, GPR17, BBS10, MDM4, BIN3, TRAV12-2, GUCA2A, SPTBN4, C17orf107, GPR176, IFNAR2, BMP2, ZNF785,
TUBA4A, ARHGEF12, RASGRF1, KLHL24, KRT80, CEACAM3, CSNK2A2, SNAP25, LHX8, AEBP2, NINL, CXorf38, ZBTB47, RFXAP, PPID, DDX43, KRABD5, CPNE5, COL4A6, YBX2, KCNAB3, SPACDR, VSTM5, TOP2B, LYL1,
TPT1, ZC3H10, CKS2, UCHL5, DRC7, CCDC171, LMAN1L, STX6, MRPS23, ENTPD7, TET2, TIGD4, SCAF8, LRRC25, KCTD3, TCAF1, TNFRSF19, MTUS2, COXFA4L3, CLDN1, PDSS1, MTA3, SIVA1, NMT2, PTCH2,
DCAF10, PRG3, HORMAD1, TAGLN, CLDND1, TSKS, SLC5A10, LINC03040, RNF169, LGALS2, PRDM1, MGARP, KRI1, PLP2, AMH, FBLN5, ITGA11, RALGAPB, MED10, GP9, CENPA, HADHA, CEP295, RAB1A, FZR1,
KRTAP10-12, GTF2E1, TUBG1, IGSF9, LRRC37B, GRIN3B, LETMD1, TRMT6, TOPORS, CHMP1A, HOOK2, ZNF713, FOXF2, SYP, EGR4, COL2A1, GPBP1L1, C1orf226, GARS1, COQ4, SAMD15, ZNF136, SLC2A10, IGLJ5, TMEM74B,
SERBP1, TMEM174, IFNL1, ALG10B, RAB1B, HGH1, UNC5C, PPP6R3, TNP1, ACAT1, FUCA1, GRIA4, GAK, SMIM10L1, JMJD8, TIFA, CNOT11, CHMP4A, WSCD1, PHKA1, SOX8, LRPAP1, EMC3, RBP7, MYB,
RBM42, CALM1, ZBTB8A, UNC13D, MINAR1, SLC25A25, CD302, SETDB2, PIGN, HSD17B4, TOMM6, GSTCD, PECAM1, SNX18, CPPED1, JOSD1, AACS, B4GALT6, FCN1, KANSL3, TWF2, ZNF444, MTFR1L, AGO2, TEPSIN,
EBNA1BP2, CKB, SEC14L5, TSKU, TENM3, BET1, MTRNR2L8, MRGPRE, DPH2, OPN5, NALF1, TMEM14A, SP100, CFAP36, C10orf71, RNF180, RPS6KA5, POLR3F, COMMD2, RFPL2, CWC15, TCEA1, BBS4, SF3B3, NUSAP1,
NUP153, HK3, HOMER3, ZFR, ARL14EPL, C1orf159, SHOX2, MAU2, SMIM26, COX17, SPRED3, APBB3, PEX10, RSPRY1, MRE11, CYBRD1, FAM117B, LTK, ZNRF4, GAA, KLHL20, CGB7, C11orf86, CYP4F12, RGS6,
CHD4, C5orf67, GTF2H1, PLEKHA5, TREH, CTTNBP2, HBZ, CYTH3, TAF8, C19orf33, RSPO2, COQ6, YIPF2, TRIM4, ATP6V1A, PRSS51, CHRNB2, FXYD2, METAP1, TIMM10, THAP8, SLC7A1, PEAK1, ZNF549, SOX30,
PDILT, RASGEF1B, CLTC, CCL2, GUCA1B, ZNF232, CHST13, SYT8, ZFYVE16, MSLN, ZNF567, GRIK3, ATP1B2, EOGT, SRSF1, KCNH1, PSMA1, MKS1, DDX51, SIAH3, HELT, LRPPRC, GPD1L, CXCR4, ZNF680,
FOXO3, TFG, TRPM4, ELOA, HOXA13, THSD7A, CTDSPL, SPECC1, ZC3H7A, TRIM29, GALK1, HEMK1, ACTC1, DNAI4, PRDX2, EARS2, LPP, DNASE2, C3, DNAJC11, ZBTB7A, RFLNB, ZBTB16, CEACAM5, MAP4K5,
MAML2, CDC73, YWHAH, MIP, ACTRT3, NOPCHAP1, RPL5, AFF4, LRRC4, SULT6B1, MBD4, P2RX2, TTLL13, SLC35B3, ME1, SNCG, TTC23, MAP7D2, PDPN, ERO1A, THADA, LURAP1, MTAP, SLC25A10, GLRB,
RTKN, BEND3, SGCB, EIF4A2, KDELR3, FXYD7, SOX5, LHB, ATF7, LAMC3, ACP4, THTPA, KCNH3, OMP, SLIRP-OT1, ELK1, ZNF287, C10orf105, CALHM2, PARD6B, CA4, UQCR11, TBC1D4, SIRAL2, APPBP2,
XRN2, LCE2A, ULK2, MYO18A, ITGB2, TXNIP, SHF, SCRN2, VDAC2, RNF208, ZFP91, NXF1, C11orf91, TBXAS1, TAOK2, RUNX3, ANGPTL7, AGO3, TRIOBP, MYD88, PDS5B, CCND3, DHDDS, MORF4L2, OSGEP,
MED11, APEH, INHBA, RAX2, ZSWIM2, IL4, ZNF331, TK2, MFSD1, AXIN2, H2BC26, PERCC1, MS4A13, ETV7, ZNF283, TRMT11, GALNT1, LIPG, ZNF880, MBIP, ZNF827, URB1, SORL1, COLGALT2, CSRP1,
BEST2, CETN3, RARS1, TMC2, DSP, P2RX3, IMPA2, GAS2L2, EDEM1, GNG8, SPNS3, ARHGEF28, ZNF221, ACADVL, MMP17, KCTD13, GRN, OLIG3, DOK5, VRK3, TMEM14C, TGIF1, NUP160, TERT, MCM2,
UMAD1, ZNF10, ZNF34, NRG1, PEX11B, TGIF2-RAB5IF, DOCK5, MT1A, PPP2R1B, PCOLCE2, CENPK, CH25H, PTTG1, F8, KATNB1, MROH8, SPEF1, SYT17, OR1F1, ALDOC, LPAR3, CFI, PATZ1, MEAK7, PPP2R5C,
GPR68, CPSF6, FAM91A1, POU2F3, ATPAF2, PRSS16, ZNF771, UGT1A3, GALNT3, POC1B, RPL7, TNFRSF11B, CDCP2, SLC31A2, FHOD1, BTD, TRGV1, ZW10, AQP5, RHCG, CD247, DNHD1, KCNJ1, CYB5R4, ODC1,
TMEM177, PPP1R3B, ST14, DNAJA4, NKRF, SPTBN1, BGLAP, GALNT4, ANXA11, AGBL2, SYNDIG1L, CHRNA3, EFS, VPS13A, ODAPH, MCL1, CWF19L1, TENT4A, RNF4, ASCL2, RBM19, NR0B2, FLAD1, ELF3, CEP104,
WDR35, SERPINB9, PIWIL4, SNX14, RGL4, UBC, C19orf85, MZT1, VIP, SBNO2, STAT6, CYB561, PIK3R5, AQP11, MFSD2A, WDR25, CDC27, ZFP69, SNRPB2, KCNK18, SF3A1, ALX1, NID1, PKM, NME8,
GALK2, DDA1, TMEM52, TKTL1, USP27X, MRPS11, DYNLRB1, BPNT1, DVL3, F2, FAM110D, AGPS, URGCP-MRPS24, UFSP2, NAT14, VPS4A, NFKB1, TRAV36DV7, FRZB, POC1B-GALNT4, DCPH1, TCEANC, PRDX3, CYP2J2, PABPC4L,
MGA, PPP1CB, GGACT, ANKDD1B, SDHC, SLC7A6, CREB1, DNAJC1, RORC, ZNF528, PNKP, SLC9D1, FAM8A1, GPR63, RNF183, PPFIBP2, SLC25A12, FGF5, ID4, ENTPD3, SNX10, IGSF6, SNX33, NLGN1, TMEM97,
DGUOK, PES1, ADSS2, DSCAM, DYNLT2B, CCDC175, HOXC8, TINF2, RAD23B, ZNF778, TTLL10, GHRHR, PICK1, GEMIN6, TP53BP1, MAN2A2, VAMP4, TENM4, PLPBP, SLC43A1, FOXR1, VAMP2, TMEM134, SLC71A3P, C14orf119,
COL18A1, LPCAT1, CBX1, LCA5, SLC17A3, DNAJC19, MMP19, NOP53, DIPK1B, PIP4K2A, FLOT2, NUPR1, WDR4, ACTG1, ARID5B, SOWAHA, ZWINT, LIX1, SLC9A5, KTI12, ZNF699, SAA1, INPP5A, COX15, FRS3,
APEX1, CBFA2T3, MAB21L4, GTSF1, RNF168, GAMT, KRT83, RPUSD2, SPEM1, NKAIN2, FRAS1, TM9SF1, ZNF449, CDC42SE1, TUBG2, CLEC14A, IDE, ESR2, PC, DNAJB4, CHMP1B, TMC3, CD177, PRR15, BMP1,
H2BC3, TMPRSS5, CAD, DKKL1, IRF2BP2, IGLJ7, CAPN12, NXPE3, RSPH14, TNPO1, AUP1, TAOK1, MXI1, PLAAT1, RNPEPL1, EID2B, SLC37A1, CAMSAP3, SF1, CDC45, PPP1R37, CROT, NFKB2, NUDT6, PNRC1,
ATP6V0D2, MAG, C16orf86, TMEM256-PLSCR3, SLC37A2, RREB1, SUB1, ZNF730, DYNC1I1, TMEM26, ZNF777, OLIG1, SON, BAALC, SAMD11, DMAC2, AMIGO2, TASP1, FRRS1, HACD4, NXPH1, TMEM145, KCNQ2, ANKRD13C-DT, NPM2,
MYO1B, FUNDC1, SYSRN, RPP38, MYO5C, DBI, RNASEK-C17orf49, CHPF2, LMNB1, ADPRM, DYNC2LI1, GLB1L, XKR5, CHST3, HFM1, PTCRA, WT1, CABP5, RNF225, HHATL, IQCF3, PSMC1, GRB10, ESS2, GFRA4,
ZNF473, KPNA3, PTK6, LRP1, PIGV, SSH1, PDCL2, KLF11, RNF113B, HNRNPF, FLT3, KDR, LONP1, IQCF1, ARRDC2, ST3GAL2, UVSSA, PRPF6, OSTF1, ARF1, ATP7A, ZCCHC8, PTMA, CDK5RAP2, CNBD2,
BUB1B, UBE2T, LGR6, ZGLP1, PPCS, ZBTB18, SMIM12, CAPS, B4GALT1, NOM1, PSD, UBTD1, DNASE1L3, SRXN1, PRXL2C, SDC1, PHLDB2, SUCLG2, CAPRIN2, ATF7IP, SLC25A38, SOST, CSF2, F2RL3, NMRK2,
CTBP2, PPM1H, RPE, TROAP, OLFM3, CRACDL, RPL11, RPL38, SASH3, COMMD9, TOMM20, SERAC1, COL24A1, KCNA2, RETREG1, UBE2K, TDRD3, CSNK1G3, NGLY1, MRRF, PTS, DST, SLC4A1, TLR5, OPCML,
C1QTNF8, HSPA12A, CYTH2, HOXC13, LRRC49, TGM6, GPR137B, HEATR3, VDR, TXNDC16, PRKN, PRR22, SPHK2, MYH6, PCGF5, CIMIP5, PSME1, ZKSCAN1, DOCK3, ZNF512B, RENBP, MPC1, PNMA5, MNT, METTL23,
MAJIN, HARBI1, CDC16, CAMK2N2, BCKDK, PTGES, MAP4K1, IFIT5, IGLV3-22, TSPYL1, UCK2, ELAC2, GARIN6, SOX1, C1QTNF3, C11orf96, PCOLCE, MORN1, LIN9, POU2F1, SLC15A1, NUBP1, CAMKK1, ACTG2, FRRS1L,
PROM2, NDUFB11, UQCC1, INTS13, APOA4, MSMO1, CRB2, PGAM2, MOK, ZNF480, NANOS3, CAPZA2, MTHFSD, INSM2, NT5DC1, RXRG, CCN3, RUBCN, PABPC4, GALR2, TGOLN2, KRT27, PLXDC2, SLC28A2, LYAR,
TGFBR3L, ERCC3, TULP3, BCAM, FARP2, ZBTB41, DNAJB6, RAB8B, COX6B2, BRAP, PRDM5, ZNF8, MAP3K11, ISY1, EPO, ASCC2, SP8, IQGAP3, DYNC2I2, SLC7A4, IGFALS, CSTPP1, NEURL1B, PLEKHG4B, ELOVL4,
C1orf53, HADHB, CNIH3, NEFH, FADS2, CARS2, ZDHHC6, CRLF1, RRAGC, VASH1, SYNGR3, PPDPF, LEO1, SLC39A9, LSM3, EIF4G1, LPAR1, PYCARD, CDC42BPG, ZNF568, CSTF2T, MUS81, ORAI2, KCNA7, BCL7B,
SFTPD, PRR25, UQCC6, PSMB10, CIART, DUSP1, DNPEP, HNRNPDL, IER5L, CHMP3, WDR6, ZNF691, SLC9A4, PPP1R12B, OPLAH, PTGES3L, POLR2E, ACOT11, ACTA2, NUDT8, CLEC10A, MAPK9, GMEB1, RPL18, SLC49A3,
H1-5, RAC2, NFIX, E4F1, TCF3, SIX2, SFRP1, ZRANB2, ABCF3, KRT76, NGFR, RINL, RNF8, GNB4, CYREN, EDIL3, MAP2K7, BAZ2A, NDUFS3, NEBL, DPP4, WSB1, SELENBP1, CDC37, DUSP15,
FNDC11, NFE2L2, JUND, EIF4ENIF1, CNFN, LIN54, ZNF442, ESF1, ALDH5A1, CAP2, SLC4A2, YDJC, FGD5, NANOS2, SEPHS1, INSYN1, SRD5A3, GAB2, PDE11A, RETREG3, C8G, PLEKHA6, NPHP1, BAZ2B, PTK2,
MRGPRG, ARHGEF10L, BLK, OTUD7B, HES4, DRC1, SEZ6L2, GLMN, TBX6, PCCB, NDUFV3, MEF2B, GTF2F1, CDA, SNX3, SMU1, HBEGF, RAD51AP2, TRMT10B, ASPHD2, BLVRB, ARHGEF7, HSD17B14, NT5C3B, PRM1,
TRIM25, LY75, TMEM132E, USP35, TMBIM1, USP9X, DEF6, DDIT4, COQ5, MYO7A, C8orf34, RPS16, CHAD, ZNF319, KCTD17, MRTFA, SETD5, KITLG, PLXNA2, RIPK1, LY6K, NRIP3, DSTYK, CASZ1, HOXD13,
UGT1A1, EXD2, GRIA2, MAP3K5, INTS11, WDR62, PDCD5, ZDHHC5, FBXO41, DHX34, RCL1, RAB5IF, SETMAR, TRAV22, JTB, PRELID3B, AASDH, RGS9, ZNF222, FOXO4, NCOA6, PLEKHF1, MIPEP, TACC3, SLC16A3,
CIAO2A, TIE1, ZNF540, ZNF891, UBE2F-SCLY, SLC35F5, PANX3, ZNF518A, COG4, FKBP7, SIGLEC10, DYNC2H1, ZNF615, RNF149, PAX1, PAX7, SPCS3, OXER1, LTBP3, THRB, OR4X2, ARFGAP1, ZNF174, SEC16B, AKAP9,
IGF2R, PIN1, NUS1, PTCH1, DCAF4, PPP2CA, NUAK1, UBE2V1, TRMU, MGAT5B, SIK2, SIAH1, TFEB, MPL, LRRC14B, PDE3A, AKIP1, SH3BP4, GIPC1, PPIG, GALR3, CCDC134, ZG16B, HILPDA, PSMD8,
LRRC8D, GABARAPL2, TMEM164, ZNF791, KLK8, FST, LSM14B, UPF2, TASOR, CEP43, SDC4, SLBP, CDIPT, NIBAN3, PKP2, PLSCR3, PTH1R, OR8S1, CEP78, PRSS54, TBX3, PRPF19, DNAJA1, GGPS1, RMI2,
FIBIN, JAKMIP1, CSNK1A1, CMTM2, MAFA, ZNF497, CCNE1, HSBP1, UBQLN1, NR1H3, CHD1, MED16, TBC1D15, SEC23IP, TMEM79, IKZF2, ACCSL, AFF1, FLNC, RIN3, ROGDI, GABARAP, PIK3C2B, SMYD3, PLPP4,
HKDC1, USP18, PTGR3, LTV1, ID1, CPVL, TAS1R1, SYMPK, CFAP96, RIMKLB, GSDMB, PGM3, AP1AR, BCL6B, OAT, PRDM8, EIF2S3, SLC4A7, NFIB, ATG9A, UBE3D, M6PR, KIZ, SHISA6, TMEM237,
TPBG, RBL1, C11orf68, YAF2, ANKRD7, MCM9, TGFBR2, CHST12, KLHL22, CALB2, PLXNC1, TSPAN9, MSN, NT5E, NOL7, INPP5B, ZNF486, CKAP2, ZSCAN30, CDKAL1, FMN1, G0S2, ENPP5, MRTFB, NBR1,
CDCA3, NOLC1, HMMR, LIG1, AGTR1, TEX52, SFT2D2, SMIM10L2A, PHF21B, DNAJC7, UCN, IGHV7-81, SMURF2, RPRM, DERL1, ILDR2, NOX4, HNRNPM, NCOA5, LRRC20, CIPC, CYB5R3, DNMT1, EEF1AKMT3, TYK2,
MVP, PPP2R3C, DEPDC4, LHFPL5, PLPP7, IL19, PCDHGA4, SOX11, PRR23C, TMEM271, SP1, DIS3L2, SRL, NACAD, ADNP, U2AF1L4, PHKB, ANKRD23, ECH1, SPTY2D1, LSG1, GALM, CASP2, RTL8B, CNTNAP1,
KAT7, TNRC6A, PIGT, ACTR8, BTG4, ERBIN, MOGAT3, ITLN2, FGF22, TMEM238, RPS6KA1, DISP3, TXNRD3, RPS19, ZDHHC21, ARFGEF2, DNTTIP1, SOBP, FOXI1, KIAA0040, DDIT3, TLCD1, GSR, DMKN, TRPT1,
SACK1D, UBE2F, ATP11A, MGAT4A, SNAPC1, CCDC110, AARS2, RBM46, SLC35G1, JAM3, TTLL6, SH3BGRL2, RASL12, ZC3H14, TSPAN31, MLH1, SEMA6C, AP2A2, PI4KA, NOA1, ERCC8, PLA2G4D, ZCCHC9, C2orf76, ARL14EP,
CCDC77, UQCRB, ESPL1, APOL6, C15orf61, RUNX1T1, LRFN5, CNNM3, DYNLRB2, NBEA, POT1, IGLV3-12, CNOT9, EVI5L, CHURC1-FNTB, DIAPH2, DCUN1D3, DONSON, LAPTM5, PGF, TRPM3, SH3BGRL3, MGAT5, CATSPERZ, RFFL,
GPR137, SPINT2, CHST6, STK40, MAML1, PEX7, CHFR, RNASE4, SERPINI1, GCM2, TENT4B, METTL2B, HMCN1, PDIA2, NIP7, SGIP1, TLE3, GTPBP1, ZNF814, PDE4B, PRKDC, USP4, GFM2, BBS12, MYBL1,
RAD9A, SYNC, CYB5R5, SLC11A1, SBK1, KRT8, LRATD2, CACNB3, SNX21, EBI3, PDLIM5, ADRA2B, WFDC1, MTCL2, ATP5F1E, MED28, POLR2F, SLC71A2, SFXN5, VDAC3, CACNA2D1, DHX33, DGCR8, INMT-MINDY4, PAK1IP1,
PNPLA4, PRKCH, HSP90AB1, PLTP, SLC10A7, TRAV1-2, PPFIA1, NRG2, FYN, MLYCD, TBC1D30, LRRC26, CYLD, TCF7L1, FAM107A, UBASH3B, GLO1, CTPS1, DEGS2, ZNF57, SIX5, RIMS1, CCDC88C, BAIAP2, SEC23B,
KCNK7, PAAT, TMEM210, SKAP1, SLC60A2, RGCC, ZNF70, TMEM255A, EHD1, KXD1, KATNAL1, IGSF9B, POU2F2, ZSCAN20, SLC38A12, ITGB5, LRRC3, HAL, HOXD9, CNOT12, NECAB3, ACTL7A, SOX6, RPL35, TSTD2,
CHMP2A, MRPL21, ACOT9, PRKCD, SYF2, IGFBP2, TMEM140, MAPKAP1, HECTD2, AUTS2, HDAC6, NPHP3, FBXO33, PRDM12, ELOB, ZMYM5, PDGFD, PABPN1L, KCNMA1, MBD2, DTNB, MAPK11, SYTL2, APBA2, NBPF3,
CDK17, FBXO15, C1QL1, LPAR5, MEGF6, PHF7, PTBP1, SHANK3, CCND1, ACAP1, CDADC1, FAM78B, TFB2M, C11orf98, GALT, ZNF561, CNKSR3, RNF41, PCDHGA10, LRFN1, RALBP1, WDR45B, HLF, LNX1, FAM13A,
TERF2, MED22, CTTN, IFT46, RILPL2, C19orf48P, HNRNPU, PRTFDC1, WWP2, IFT52, ANKMY2, ITSN1, UBE2D3, RHPN2, CORT, GPHRA, ADTRP, TPM4, C12orf42, PPP1R13L, HSH2D, STAC, CRYBB3, MX1, ZMYND19,
LMNTD1, CPEB2, GNAO1, DMXL2, CRK, TAF1A, PTPRJ, GPRIN1, RAB26, MAPK7, RNF43, GSTM2, ZMAT1, ACBD3, NUDT18, POU4F1, PUF60, LYPD8, SLC39A14, VEGFB, CTSB, AFF2, ATAD2, POLR2M, TASOR2,
PAX2, TNFSF14, LACTB, SLC6A1, ZACN, EEF1G, SOX9, TMEM106C, EEF1AKMT4, NKX2-3, PUM2, SIRT7, OR13J1, LCN12, AGAP2, MED18, BSN, ZYX, KCNK4, CYP7B1, CLDN5, TAS1R2, DAB2IP, TPGS1, DYRK1B,
TEX264, RCAN2, DNAI1, GXYLT2, EPRS1, PM20D1, UGCG, RPS21, TMEM67, NME3, RNF166, ECHS1, SELENOF, COX6A1, PPP1R2, A2M, GIGYF1, PPME1, AJUBA, RAB36, DPYSL2, ROM1, UBE3B, NMD3, LARGE2,
NKX3-2, SULT4A1, GPR61, FNDC1, PGBD4, SHANK1, ZCCHC7, FOXN2, MAX, QTMAN, NFS1, BABAM2, SIGLEC5, ATP6V1C1, CCS, CNOT6L, MRPL57, RBM25, ADGRD2, TSPAN16, ERGIC2, TIGIT, LSM8, SLC34A1, SNX1,
EEF1AKMT1, SEMA4C, C1orf54, CBX6, MYH9, GAD2, ENOX2, GPR50, MISO1, PHF21A, CTSV, PNMT, NXNL1, PLD5, GTF3C1, RBM22, RET, SHH, RAB19, RAP2C, AK9, N4BP3, TBC1D22A, SLC30A6, TRAPPC13,
CLOCK, SMIM43, CHRNE, KIRREL1, KIF25, ADGRB2, TMEM229B, JMJD6, DPY19L3, TBATA, CIMIP4, HDAC4, PSCA, CFAP45, C2orf92, NDUFA13, SF3A2, ENGASE, CFAP276, SLC45A1, IPMK, BCOR, WFDC8, ZNF511-PRAP1, GPC1,
CAPN9, STK32C, RPL7A, KIAA0825, KIAA2013, FAM193B, ATG14, NSFL1C, SHE, KMO, ASGR2, TP53INP2, NLE1, MMP24OS, MDFIC, KIAA1143, SERINC5, MINK1, MTHFD2L, JMY, KRT10-AS1, YPEL3, C1orf50, LRRC27, FAM221B,
PPAN, NR2C2, SELENOP, SEC14L2, NIBAN1, ANKRD9, SHC2, FBXO36, ZNF521, PKN3, SERTAD2, CTDSP2, RSRC1, ATP1B1, MTMR3, NHSL1, ACACB, NF2, DPEP2, CRYBG2, CDCA5, FFAR4, UTP14A, SOHLH2, CD80,
TRIP10, MCF2L, PCBD2, ARMCX6, C15orf40, SLC22A2, ARHGDIG, UNC13A, SAP130, BNIP3, CDH17, GMPPB, PLPP1, PHIP, PSG9, PSMD5, RGMA, ARMC7, ARHGAP21, BEND7, KLF2, PIGO, PLEC, RTL8C, ERCC6,
DDX11, TRIM33, SMTNL1, B4GALT5, TMEM184B, ATR, PTEN, DYRK1A, UTP15, BIRC2, ENTREP1, IGLJ3, TGFB2, CDH22, ZBTB6, USP31, SPG7, TNFRSF10B, KHDRBS3, VPS11, LZTS3, ITGB1, AP5B1, NELFCD, DNAAF8,
ADSL, GRIK2, PER2, IFT81, GALNT9, SLC25A30, MBP, TBX5, GOLM2, RRP1, IRX4, SRMS, DLEC1, RBMS1, ARF5, ZNF792, LHCGR, TMED1, BTBD2, DCXR, DDX53, DOLK, SAMD14, POGZ, HRH2,
PDGFC, SWT1, DHX29, KRIT1, NAGS, CFAP221, TRIM71, SIGLEC12, DLK2, ADGRD1, CNTNAP5, ASB5, MFRP, MAML3, ZNF227, YTHDF2, HAND1, MFN1, ATAD1, RAN, TFDP1, KRTAP5-7, IL23A, CLSPN, EMC6
